Organism: Homo sapiens
Source: Harmonizome dataset TISSUES Text-mining Tissue Protein Expression Evidence Scores
Set type: tissue
Association: protein-tissue associations from automated text-mining of biomedical literature
Measurement: association by text-mining

Genes (1566):
CSH2 CSH1 HLA-G CDX2 F2R PSG9 ASCL2 LGALS1 GCM1 OTP PGF ERVFRD-1 HLA-C FLT1 ERVW-1 TRO CTBS PAPPA MMP9 MMP2 HLA-A NANOG FN1 HLA-E IGFBP1
EOMES PLAC1 KRT7 FGF4 UNK TROAP ALPG ALPP ELF5 LGALS13 AFP ALPL KRT18 HLA-B BYSL CDKN1C POU5F1 CDH1 HAND1 TGFB1 TIMP1 FASLG INSL4 LEP HSD11B2
IGF1 INHA CSF1R IGF2 PLG CGB8 CGB3 FCGRT PAEP HSD3B1 TIMP2 NCAM1 HPGD POU5F1B LNPEP GATA6 ERV3-1 STOX1 PLAU TNF VEGFA TF PRL TPBG IL1B
SLC38A2 SLC2A1 ABCG2 TFPI2 TFAP2A NLRP7 HBEGF CGB5 CTSC APOH HIF1A PIGF PAPPA2 IDO1 DSP IFNA1 CGB7 CSF1 ESX1 HLA-F HCG4P11 CRH PGR ETS2 KLRD1
OXTR PHLDA2 BMP4 STAT3 CASP3 ANXA5 TP53 INS TIMP3 NR0B1 KISS1R STARD7 HSD11B1 HTRA4 SLC1A5 B2M TGFB3 PCNA GATA2 SLC38A1 TGFB2 NOS3 TFRC EGFR KLRC1
ESRRB KISS1 LVRN ADAM12 IL6 IL11 LEPR GH1 CSF2 DLX3 LILRB1 SOX2 F3 CD9 CD46 UCN MTOR MMP14 GH2 BAX PROK1 GJB3 GNRH1 GJA1 MUC1
PPARG DNAH8 SERPINE1 MMP3 ANXA2 ENDOU DNTT PZP CIITA RIPOR2 HSD17B1 LIFR MNX1 CEACAM1 PLIN2 NODAL FTH1 FTL TAP1 CGA THBD CYP19A1 SPINT1 AKT1 PTGES
MMP1 ENPEP MFSD2A PTHLH FST HSD17B6 GNLY SPP1 DLX4 LAMA2 PSG1 PTGS2 TCL1A TFAP2C MAPK3 FBXW8 MIB1 HTRA1 KHDC3L ADM ESR1 FUT4 GATA4 GPI PCDH12
IGFBP3 SP1 SEBOX MCAM KDR JUN HSPE1 ACTG1 CYP27B1 PSG8 KRT8 ALB BCL2 TJP1 PSG5 ERBB4 CRHR2 EZR PRF1 IL1A ICAM1 ANGPT2 ABCB1 CD4 CCN3
HMX2 CDH5 ACTB CD68 RRP7A TLR4 NID1 IL2 PROKR1 ITGA1 EED STS DKK1 AQP3 ACVR1C IGF2R RPS6 CUL7 NOTCH1 CDH11 CD55 LGALS3 ITGB1 MET EDN1
SERPINH1 ITGAV PSG3 SLC7A2 LAMB2 LILRB2 MIR210 CXCL12 ADIPOR2 C19orf33 H3-7 SLC7A5 H3-3B H3-3A EIF4EBP1 IL11RA CCL14 IL10 SLC13A4 SLC7A1 ATP1B3 FGF1 S100G AGTR2 FGF2
SLC6A6 AMOTL2 SLC27A1 GNRH2 NR3C1 TFPI CD44 ID2 TTPA FGFR2 CRHR1 DPP4 HBA1 LHCGR FCGR1A SALL4 MMP15 DNMT3B SMAD2 VWF IFI30 VCAM1 HBA2 PPARA LRP2
RPL7L1 LAMA1 PKD2 GJB5 PPARD CASP8 SP3 ANG RBM19 MUC15 MKI67 CTNNA3 SERPINB2 HSD17B1P1 TEAD4 TLR2 GAPDH GATA3 ANGPT1 CTSS PTGES3 LDLR SCARB1 HMOX1 IRF1
KIR2DL1 SRY ADIPOR1 GNRHR OCM2 DNMT3A TFEB LAIR2 OCM JAG1 RLN2 TNFRSF1A LILRP1 PSG6 ADM2 ITGA6 VEGFC INSR TINAGL1 LLGL1 CTSL PRSS8 STAR AKR1C3 CD59
RLIM PTGS1 RNF130 KLRK1 KIR3DL2 SOX15 SOCS3 CDX4 RXRA HSPA4 ITGB5 RNASEH2A GPC3 CTNNA1 ACP3 MMP26 ZFP42 PTGFR DNMT1 FGF10 GPANK1 CGN MGAT4A TSPY3 TSPY10
GJB2 AGTR1 PSG11 DCN HLX CCR5 TTLL5 SDC2 AMOT DNMT3L UCN3 TCF4 EBAG9 CD200 UNC5B PLET1 STAT1 POMC HPSE CTSD SLCO2B1 MAP2K2 SLC5A1 SELE UCN2
GDF15 RSL1D1 NOTCH2NLA E2F7 PTGER2 ID1 ISCU NOTCH2 SLC16A2 FGL2 MAS1 ITGA5 LDHA ESAM CCNB1 WDR74 MMP25 ARNT IGFBP2 MMP12 SLC2A12 ITGB3 SETDB1 TNFSF10 FGFR1
PGK1 PDGFRB SLCO4A1 TERT PCSK4 CREB1 MCM7 LRRCC1 ERBB2 SLPI RHD RASA1 CLIC3 FOS ZNF597 GRB10 PIBF1 ABCC2 SERPINA6 GMNN CXCL8 PFDN1 MDFIC MIR93 AREG
ESR2 HOXA10 SLC1A4 CCN1 CD36 KLF8 FGF7 SLC27A4 VDR PLEKHH1 AQP9 FDX1 WNT3A RB1 CGB1 TEAD3 PRKAA1 ICAM2 JAK2 OCLN SOD2 TXN ATP11A KCNE5 IFNG
RHCE OR1J2 TJP2 TIMP4 CENPV LYVE1 CASP14 CALCRL PTGER4 ACVR1B SLC2A3 MIF GATAD1 SCARB2 SLC2A9 ZNF35 CHRFAM7A CTNNB1 MRPS7 KLF4 CAV1 CD160 HGFAC DUSP9 SFRP4
SLC7A3 CNTN5 SLC22A9 E2F8 CD82 CCL2 SELL PEG10 CYP1A1 SLC22A11 SULT2A1 SLC6A2 CCN2 CDK2 SNAI2 SOX17 FOXP3 BSG NDRG1 ISG15 TTR PTH CALCA FSTL3 MYOF
MAP3K4 MDM2 LY6G6C SLC29A2 CD34 LYPD1 ABCC1 CBR1 CNN3 ATP2B1 SMARCA4 DSC3 ACVR2A HLA-DRB1 SULT1E1 ADAMTS12 NT5E TLR3 FAAH PSG7 F8 MAP2K1 HOXA11 MAPK14 GCH1
RPL29 MAGT1 SLC2A6 CCR1 AGMAT PTPRC MBD3 AQP8 CDKN2A CTSB SMAD4 OOEP FGR HGF MSX2 PPP1R13B FRS2 PARD6B KCMF1 CD209 CPM IRF9 SLC46A1 CRHBP KLK1
EPHB4 NKIRAS1 XIAP OLFM1 NR1H2 LIPG HOXB6 RFC2 TOX4 ANGPTL4 TRPV6 CDX1 SLC38A6 GFPT1 TLR6 REN RAMP1 GJA5 HECTD1 IGF1R ENG DECR1 CYP24A1 MMP10 AAMP
RPSA IRF2 CTSZ C3 SIGLEC6 OSBPL5 WNT7A RBMS1 SLC29A1 EFNA1 DPPA4 EFNB2 PARP1 NEUROD2 CCND3 TSLP LRRC15 MME CORIN OLR1 MGAT4B PRR15 EMILIN1 EPAS1 CALM3
CALM2 DPPA2 CALM1 CXCL16 PSG4 PEG3 PDCD2L HRAS DICER1 SERPINB1 SLCO1B1 ASB2 GYPC GJD4 WDFY1 INSL3 AHR PUM3 TEAD2 ATG9B BOK PROCR ITGA2 PARG ADA
STK24 ZFP36L1 NFE2L3 ITGB8 AANAT ITGA4 ISG20 PAGE4 RYBP SRC UQCR10 DYSF ATP7A SCARA5 TSPO CCR3 IFNGR1 RDH13 CXCR4 CXCL10 CD79A NEO1 CYP11A1 PPM1A MAPK1
SDC1 COMMD1 IGSF3 SLC52A2 VASH1 MMP28 INSL6 EDNRA LPAR3 ATP1A4 IGF2BP3 FURIN WNT5A HSPD1 ETS1 RFPL1 ARSH VHL RXFP1 LDHB RSAD2 ZNHIT2 FABP4 CDKN1A CSF3R
PROKR2 IQGAP2 CASP9 KLRC2 SLC52A1 IL15 NFE2 ASPH KCNQ1 MTA3 DNM2 POFUT2 AGT ROCK1P1 FOLR1 CST3 IFNW1 UBP1 CCND1 GRN IFNAR1 S100A6 HOXB7 ATG4B IL3
FANCB LGALS7 EPOR ACE2 PDGFB CNOT3 XDH NOD1 SDF4 GLB1 CCL23 SLC16A3 ADORA2B EPHA1 BCL2L1 SEM1 MBD3L2 PLA2G1B JUNB AKR1B1 XAF1 LLGL2 INHBA MCL1 PAGE1
FOSL1 JUP SLC30A1 RIPK4 FLT4 BECN1 BIRC5 TLE3 PRSS12 STX10 CSN1S1 TMEM11 HS3ST3B1 CDH2 ISM2 CITED2 PPP1R13L NAA50 CXCR3 DYNC1I2 NCR1 MMP23B VIP NHERF1 JUND
SPART TBC1D10A IFNA21 TPT1 ROCK2 TMED2 KDM8 CXCL14 AR MMP13 P4HB COL21A1 NCOA6 ROCK1 CDKN1B VCL G6PC1 LAMC1 LPL PLAT ANKRD37 PALLD MAOA ANPEP SLC26A4
ATG9A IRF6 PRLR CD83 SRP14 ZNF84 SLC25A1 CNR1 ELANE CUZD1 DUSP23 TIE1 CX3CL1 SLC30A5 GZMB DES TAF10 MMP7 FCGR3A IQGAP1 FOXD3 LOXL2 DLL4 PTN ASXL1
HFE RPS6KB1 IFNA17 SLC3A2 VIM HDAC9 ADAMTS1 BTC F5 SLC38A5 ASCL3 DENND2B CCL16 SCGB1A1 PRDM14 ITGA8 MMP16 IGFBP4 ATP1A1 UNC5A COXFA4 JAG2 RALY ECEL1 MGAT5
B3GAT1 OVOL2 IL1R2 CXCR6 COX7B ITGB6 LRRTM3 PSMD8 SLC23A2 NR5A1 CDC123 TAF7 FOLR3 CXADR CSHL1 TGIF1 KIF7 DSCR4 SMAD3 AHNAK MAFG EBF4 ERAP1 RTCB PPME1
SLC25A5 CREB3L1 NCOA3 TCL1B IK CRIP2 CRIM1 LGALS14 RRM2 GCOM1 ST3GAL2 TRERF1 NR2F6 PREP MRC1 DNASE1 RAB15 RAPGEF3 PDLIM5 HERC1 SLC6A4 OPHN1 UBA2 ERP44 HERPUD1
SYDE1 ITGA7 TLE2 SLC19A1 LGALS8 GKN1 SWAP70 NFIA CASP4 M6PR MED13 POR KRT17 FLOT1 SF1 B3GALT5 NCR3 VASH2 SLC30A4 SLC29A3 MTF2 GALNT2 TUBB4B HSD17B2 RBBP4
CHFR RHOB FOSL2 DEPTOR CREM MAP1LC3B MAFF SLC19A3 CTCF SLC51A CHURC1 DCTD PCTP SLC40A1 RPN1 DBT POLR1D ABCB5 KCNJ15 GJC1 NHLH1 SERPINA3 LGALS4 SLC7A8 NFIB
ONECUT3 HES3 NCR2 EFNA4 SULT2B1 RASGEF1B ITGA11 PAK6 NR2C2 PXDN ABCB4 FOLR2 OSM FBXW2 RXRB SULT1C2 ACSL6 SLC11A2 DENR DKKL1 COL18A1 SPON2 AKR1C1 NFIX SCYL1
FHL1 THRB TEAD1 SMR3A RXFP2 MTBP CEBPB PLK4 STOX2 SRSF5 ARHGEF19 CCL26 TXNRD2 KLF6 LOC102724852 TFAP4 GTF2B USP7 SPATA7 BRMS1 THRSP CYP51A1 PEBP1 PFKFB3 BRMS1L
HSD3B2 ATF1 MTR IGSF5 CREBBP PDZK1 RARA SLC5A6 LAMA5 LALBA ST6GALNAC2 COX10 LPIN3 GLIS2 HPS1 NHERF4 POU2F1 BCL9L NOMO1 P2RY6 PEX1 CXCL6 PTTG1 BPTF FLNB
CCL24 HEPH PLK1 MAPK9 RBM14 SNTG1 HDAC2 SLC19A2 DIO1 RHAG DRAM1 ITGB7 FOXF2 NPAT PAK4 SENP1 DLL1 KHDRBS1 MTNR1A THRA S1PR1 BCL9 HDAC1 NFKB1 NF1
CEBPE RMDN3 TADA1 MPEG1 ACSL5 AKT2 EBI3 KLF5 SLC28A2 BEND3 WASH7P MPL MMP24 SLC38A4 WASHC1 TEF NCF2 DHFR WASH6P STRBP PKIA PHYH ZNF699 CRCP CP
NSG2 SH3GL1 SLC23A1 FLOT2 ZFYVE1 KLF7 HAS1 NR2F2 AKT3 CALR FBLN5 GSX1 IGFBP7 NCOA1 FABP3 NFIC CYP2B6 IMMT SLC25A6 PITPNB CXCR1 AKAP12 PEX19 DDC AGPAT2
PRDX2 SLC2A5 ESRRA ATP6V0B ASH1L TEX11 SPTLC3 RBMS2 AHCTF1 PKD1P6 TCF12 PRKCD ROBO4 PSPC1 PADI6 SLC16A1 MIR146A MARS1 PSTPIP2 LEFTY1 GALNT1 DDX20 NCF4 TRAC PRDX6
KRT1 SMARCC1 YY2 BLVRA PRDX1 NMI DVL3 YAF2 TNFRSF9 SLC5A5 TAGLN2 ADAM8 HECW1 RLN1 PRAMEF10 ECM2 MAPKAP1 SYNE2 CLDN4 PATZ1 PXK STK3 ADAMTS14 DNAJB6 COX6C
ETF1 KDM6B ZNF185 PGM3 HES4 IL2RB WEE1 SUDS3 MXD1 OR6B2 MTHFR ODC1 TPK1 PKD1 STK26 ZSCAN4 CARM1 PCSK2 DPPA5 DUSP5 UNC5D FRAT2 HES2 YBX1 DSC2
MSI2 CSF2RB FCGR2C CDT1 CCNH NBL1 PGRMC1 TUBA4A MFGE8 CXXC1 MMP11 ZNF217 H1-8 NRG4 ISM1 NHERF2 SLC39A4 ARID3A PYDC1 NLRP4 MFN1 PRKN KMT2B SMAD6 MAF
IL16 PI3 GPX2 CUBN SPTLC1 PLCG1 ERP29 CFC1 UHRF1 NTF4 SLC10A6 DEK CUL4B KRT4 GBP2 ITGB4 RFX5 FRS3 CCNE2 FOXJ2 CYBB STPG1 SLC7A11 ZFTRAF1 SPTLC2
ZP3 TET2 AHCY GTF2IRD1 CLDN7 SLC28A1 SLC1A1 XYLT2 KRT16 KIR3DL3 PXN FGF5 PRICKLE1 PRC1 GDF9 HOXD8 SERBP1 PTBP1 EGLN3 DAB2 RPS4Y1 SLC6A14 MAP3K10 RPL4 PRDX5
PTGER1 TLR10 ARHGAP17 HNF1B STAC H2AZ1 DKK3 SLC15A4 IL22RA1 SLC2A2 ACSL4 NAP1L4 CSF2RA RHOU SCP2 PRDM1 SDC4 MAN1A1 BNIP3 PIKFYVE ACKR5 TAB1 SLC22A3 GP2 MMP17
ATG16L1 NEDD8 GLO1 BARD1 TNFRSF14 ADRA1B PLS3 SOD3 CDH3 SLC26A2 CLDN14 CD274 SCNN1A TBX3 GNB1L SLC5A11 TNFRSF17 LATS1 ALAS2 NECTIN2 LGALS7B LIMK1 OSCP1 MEPE TUBA1C
B4GALT5 PYCARD CCL11 ADRA1A PAICS GADD45A KIF4A CDH6 SMARCA5 TUBB2A CDK7 PRNP VLDLR SLC13A1 SETD7 E2F3 LIPA XYLT1 ASAP1 MYC H3C13 H3C14 H3C15 LPIN1 NLRP5
AMOTL1 MCF2 MDH2 CUL1 B4GALT6 PCBP1 F11R SLC39A8 SDC3 SLC7A6 EZH2 CAMK2B EREG PRLH NDUFA13 SLC39A14 MDH1 LPAR1 ERAP2 PAG1 DEFA5 SPG7 RBP2 SLC44A1 NIPBL
MYL6 SCRIB TTN FUT7 UQCRFS1 BMP1 CYP17A1 IRS1 GPX3 ACD SLC7A7 IRAK2 CCNG2 MAPK11 CBX3 HOXC6 RAB13 SLC16A8 ITGA3 YAP1 RPTOR IMPDH2 METAP1 ATP6V0A2 ZFAT
DDX3Y PLXNB1 NRG3 EVC GNRHR2 GRK2 TRIM27 ADCY2 PAFAH1B1 GHSR SCD5 KIFC1 HABP2 TUBB IFI27 USH2A MFN2 RIPK2 SLC7A9 NOP56 NRG2 NTN1 TAPBP FCGR2B BMP10
GABRB3 MT2A KITLG SAA4 PPIG ATRX PDGFA LUZP6 RNF31 GJA4 MAP3K20 CHRDL2 AMFR PROM2 SFN DLL3 NUDT10 DTX1 SLC10A1 GADD45B CRIPTO SLC43A2 LGALS9 CUL4A PRKCZ
BCKDHB INSL5 FGFBP1 MUC4 H2AC14 H2AC7 H2AC12 VDAC3 MCM2 H2AJ AK6 NGF TNP1 PLCH2 ST3GAL1 TTK MACROH2A2 KLRB1 ADRA2A RARB H2AC17 H2AB1 H2AB2 H2AZ2 PDCD1
H2AC11 ADAM19 IGF2BP1 CYP1B1 GLIS3 LRBA SLC24A3 ADAMTS3 H2AC8 H2AC4 ATF2 SULT1A3 ADAMTS4 MUC16 SLC35A2 RAPGEF4 HTRA2 ZSCAN1 ROBO1 CADM1 ITGB2 GP1BA RPS18P12 TFR2 UTF1
GPC1 NOBOX FKBP4 PMCH CCNE1 UBE3A FAT2 TBCE RELB SLC2A4 RPS18 ABCG1 CYBA PPP3R1 KIF17 ZBTB7B MARK3 DSG1 IFIH1 TXNRD1 CITED1 IL6ST NEXN MACROH2A1 ANXA6
HSPA8 PAOX NR1H3 PCSK6 PARK7 SIN3A UTS2 PORCN KRT83 FOXF1 TNFSF13 CLDN1 BMPR1A MTNR1B EGFL7 GHRHR FOLH1 RETN VEGFB SKP1 CDC25A GAS6 SMURF2 HMGA1 LAP3
KRT81 UNC5C HLA-DRB4 EGR1 C4A NMUR2 NFYA HLA-DRB5 TK1 GC PRMT2 ANGPTL6 PPIC DLK1 SMAD7 CLU LDHAL6A CNOT2 NR6A1 SEPSECS IL12B TBK1 CD8A SLC6A19 MKNK1
OSGEP TET1 CCL4 SLC6A7 SLCO1B3 TNFRSF1B BAK1 GTF2I S100A8 SLC2A8 CPD TBP COL13A1 TLN1 MAP2K3 ACVR2B

Set: trophoblast
A thin layer of ectoderm that forms the wall of many mammalian blastulas and functions in the nutrition and implantation of the embryo. (BRENDA Tissue and Enzyme Source Ontology, BTO_0001079)
